Organism: Saccharomyces cerevisiae S288C
Source: Gene Ontology annotations
Aspect: biological process
Evidence codes: IBA biological aspect of ancestor; IDA direct assay; IEA electronic annotation; IGI genetic interaction; IMP mutant phenotype; IPI physical interaction; ISS sequence or structural similarity; NAS non-traceable author statement

Genes annotated directly (34):
- CMC1 (Cmc1p): involved in, IMP PMID:18443040; IGI with COA4 PMID:23198688; IMP PMID:23198688
- CMC2 (Cmc2p): involved in, IMP PMID:20220131
- COA1 (Coa1p): involved in, IMP PMID:17882259; IPI with SHY1 PMID:17882259; IMP PMID:17882260; IEA; 1 more
- COA2 (Coa2p): involved in, IMP PMID:18541668; IPI with COA1 PMID:18541668; IPI with SHY1 PMID:18541668; IEA; 1 more
- COA3 (Coa3p): involved in, IMP PMID:20876281; IMP PMID:21068384; NAS PMID:21068384; IEA; 1 more
- COA4 (Coa4p): involved in, IGI with SHY1 PMID:20624914; IGI with CYC1 PMID:20624914; IMP PMID:20624914; IGI with CMC1 PMID:23198688; 3 more
- COA6 (Coa6p): involved in, IMP PMID:22984289; IMP PMID:24549041; IMP PMID:31851937; ISS; 1 more
- COI1 (Coi1p): involved in, IMP PMID:28794267
- COX11 (Cox11p): involved in, IMP PMID:16524911
- COX12 (cytochrome c oxidase subunit VIb): involved in, IMP PMID:1331058
- COX14 (Cox14p): involved in, IMP PMID:21068384; NAS PMID:21068384; IMP PMID:7797555
- COX16 (Cox16p): involved in, IMP PMID:12446688; IBA
- COX17 (copper metallochaperone COX17): involved in, IDA PMID:15199057; IMP PMID:8662933; IBA
- COX18 (membrane insertase COX18): involved in, IBA
- COX19 (Cox19p): involved in, IDA PMID:12171940; IBA
- COX20 (Cox20p): involved in, IMP PMID:10671482; IEA; IBA
- COX23 (Cox23p): involved in, IMP PMID:15145942; IMP PMID:28357365
- COX4 (cytochrome c oxidase subunit IV): involved in, IMP PMID:22342701
- FMP32 (Fmp32p): involved in, IMP PMID:25565209
- MRP7 (mitochondrial 54S ribosomal protein bL27m MRP7): involved in, IMP PMID:28931599
- MRPL35 (mitochondrial 54S ribosomal protein mL38 MRPL35): involved in, IMP PMID:28931599
- MSS51 (Mss51p): involved in, IMP PMID:15306853; NAS PMID:21068384; IBA
- PET100 (Pet100p): involved in, IMP PMID:11498004; IMP PMID:15507444; IEA; IBA
- PET111 (Pet111p): involved in, IMP PMID:3034718
- PET117 (Pet117p): involved in, IMP (has input COX15) PMID:27998984; IMP PMID:8381337; IBA
- PET122 (Pet122p): involved in, IMP PMID:2833749
- PET191 (Pet191p): involved in, IMP PMID:18503002; IMP PMID:8381337; IBA
- PET309 (Pet309p): involved in, IMP PMID:7664742
- RCF1: acts upstream of or within, IMP PMID:29746825 | involved in, IGI with RCF2 PMID:22310663
- RCF2 (Rcf2p): involved in, IGI with RCF1 PMID:22310663; IBA
- SCO1 (Cu-binding protein SCO1): involved in, IMP PMID:10854440; IBA
- SCO2 (putative thioredoxin peroxidase SCO2): involved in, IBA
- SHY1 (cytochrome oxidase assembly protein SHY1): involved in, IMP PMID:17882259; IBA
- SSC1 (Hsp70 family ATPase SSC1): involved in, NAS PMID:21068384

Complexes and other annotated entities (1):
- COX1 pre-assembly complex: involved in, NAS PMID:21068384

GO term: mitochondrial respiratory chain complex IV assembly
The aggregation, arrangement and bonding together of a set of components to form respiratory chain complex IV (also known as cytochrome c oxidase) in the mitochondrial inner membrane.
Identifier: GO:0033617
Synonyms: mitochondrial cytochrome c oxidase assembly; mitochondrial cytochrome c oxidase complex assembly
Parent terms: is a respiratory chain complex IV assembly; is a mitochondrial respiratory chain complex assembly
